# epithelial cell migration

Organism: Mus musculus
Source: miEAA, miRPathDB GO Biological process mature

microRNAs (2):
- mmu-miR-501-5p
- mmu-miR-142a-5p
